microRNA set: CRLS1
Species: Homo sapiens
Database: miEAA, NPInter mature

microRNAs (43):
- hsa-miR-518a-3p
- hsa-miR-202-3p
- hsa-miR-548a-3p
- hsa-miR-105-3p
- hsa-miR-448
- hsa-miR-548p
- hsa-miR-548f-3p
- hsa-miR-3156-5p
- hsa-miR-3065-3p
- hsa-miR-374a-3p
- hsa-miR-222-3p
- hsa-miR-26a-2-3p
- hsa-miR-130b-3p
- hsa-miR-26b-3p
- hsa-miR-7-2-3p
- hsa-miR-153-3p
- hsa-miR-130a-3p
- hsa-miR-3666
- hsa-miR-195-3p
- hsa-miR-616-3p
- hsa-miR-6835-3p
- hsa-miR-219a-1-3p
- hsa-miR-182-3p
- hsa-miR-301a-3p
- hsa-miR-548x-3p
- hsa-miR-548e-3p
- hsa-miR-16-2-3p
- hsa-miR-527
- hsa-miR-4296
- hsa-miR-4322
- hsa-miR-3161
- hsa-miR-145-3p
- hsa-miR-494-3p
- hsa-miR-454-3p
- hsa-miR-548l
- hsa-miR-4255
- hsa-miR-7-1-3p
- hsa-miR-301b-3p
- hsa-miR-4295
- hsa-miR-4265
- hsa-miR-34a-3p
- hsa-miR-22-3p
- hsa-miR-19b-1-5p
